# ZNF791 (zinc finger protein 791)

Organism: Homo sapiens
Source: ChEA3 tissue library, all tissues
Content: genes co-expressed with the factor in samples of this tissue

Co-expressed genes (300):
ZNF556, ZBTB8B, ZNF506, RPS6KA5, ZBTB8A, TSLIG3C, CCNB3P1, KLHL35, SLC35E3, YWHAEP7, CA5A, ZNF793, MCF2L2, KPNA5, FAM221A, PEX26, ZBTB25, ZNF891, TCF23, MPV17L, NMNAT1, CHST12, RP5-1000K24.2, NKAP, RP11-307A17.2,
ZNF26, OPHN1, ZNF445, CDKL5, AP4S1, SBF2, GEMIN6, MGAT4C, HCAR1, ORC4, C5AR2, TRIM73, HERC2P8, HERC2P5, ZNF431, C15orf40, TBC1D8B, NPFFR1, AGO3, C2orf81, ZNF383, CMB9-22P13.1, RP11-331G2.6, TCEANC2, GTF2IRD2,
CYSLTR1, FBXL20, SAG, L2HGDH, KCNG4, MORN3, BCAS4, HINFP, TSPAN10, GATD1, OPA3, CTC-281F24.3, ZNF713, USHBP1, C4orf36, CCDC122, ZNF70, TMEM213, ODF2L, TMEM192, DISP2, PCDHA4, ZNF347, ADAMTSL3, ZNF382,
CATSPERG, SLC25A16, LRRC57, YWHAQP5, CRYBB2P1, MPLKIP, C2orf92, ASB3, PDE6A, XPNPEP3, USP8, ACBD7, MGC2752, AC156455.2, ZNF850, ZNF283, SPRYD4, CACNA1D, PSPN, SLC9A4, FTO, ZDHHC24, ZNF726, RASGRP3, P2RX5-TAX1BP3,
SHISA9, CTD-2521M24.4, AP1M1, ZNF814, OLA1P3, WTIP, ZNF665, PRMT8, ZNF829, ZNF8, ZNF785, CERS5, RP11-2I17.1, ZNF716, HELB, TRAPPC2, CFAP97D1, HOOK3, NEDD4, ZKSCAN3, WDPCP, MANSC1, ZNF774, ZNF527, ADGRD2,
CSPG4P12, PCDHA9, CYP27C1, DAPK2, GABPB2, CNKSR3, UBE2Q2P1, RPAP2, SPIRE2, FAM227A, RP11-153I24.5, PKD1L2, SRGAP3, CMC2, HNRNPA1P54, GNRHR2, IZUMO2, OLA1P2, ABCC9, SPC25, ZNF273, ZNF788P, RP11-286N22.8, TMEM266, CRPPA,
ZNF587, AC110926.4, ZNF675, RP11-566K19.12, TMEM45A, TMEM212, TLCD2, METTL21A, RP11-347C12.3, AC012454.4, METTL2B, CFAP54, C17orf75, OR7E94P, ZNF567, OPRD1, LRCH3, CRX, ZNF674, SLC19A4P, ZNF554, KLHL33, EBPL, RP11-1348G14.1, FAM110D,
ZSCAN30, TOGARAM2, CROCCP3, XKR9, FUT2, ORC6, AL354828.2, YIPF4, DDX50P1, MIPOL1, HEMK1, FAM241A, FTLP10, SCAND2P, PACRGL, TBXA2R, ZNF583, PDCD6IPP2, IRGQ, GPALPP1, CFAP92, CYB5R5, PGBD4, TRIM72, PAAF1,
SPACA6, ZNF99, HAP1, RP11-44D5.1, GPR137C, ZIK1P1, DOCK8-AS1, CNR2, ZNF557, AP006285.1, AP006285.2, OR7D2, TAF8, ZBTB20, ZNF442, SLC27A5, PLA2G4C, CTD-2245F17.3, SFT2D2, AC074019.2, DRC8, MRPL42, C9orf85, PDE12, GRM6,
DAND5, RP11-208P4.1, LINC02210, PCSK7, ALG14, SPINK9, FOXL2NB, AACS, ZNF264, SCIMP, ZNF843, RP11-153M7.3, ATP1A4, ACOT11, PPP5D1P, SENP7, NDUFV3, FRK, SCAI, C12orf60, ZNF714, FSIP2, RP11-586D19.1, PCDHB1, MAPKAPK5,
PDZD7, LYPD5, RP11-74M13.4, RPP14, ABHD1, ZNF169, ORAI2, FRMPD1, STKLD1, INMT, PDE4C, XKR4, UBXN2A, RAD51D, AC073065.3, GRAMD4P3, FAM153CP, SPATA6L, SEC14L6, F2RL3, AS3MT, RP11-583F2.1, RDH13, EFCAB11, METTL2A,
MTND4P30, RILPL1, SLC14A2, GUSBP2, RP11-402K9.1, CEACAM22P, ASB18, GPR155, RPAIN, TMEM116, RNFT2, CLN3, SMAD2, KIR3DX1, SLC36A2, RIPPLY3, MORC4, IGHVII-30-43, AC016712.1, RP11-270M14.1, SH2D3A, AC010886.2, MDM4, GOSR1, KCNE4
